Gene group: Translocon-associated proteins (SEC-TRAP)
Species: Drosophila melanogaster
Database: FlyBase gene groups
Identifier: FBgg0001922
Parent terms: subgroup of Sec61 translocon complex subunits (SEC61TC)

Members (2):
- Tapdelta (Translocon-associated protein delta)
- TRAM (TRAM)
